HES6 (hes family bHLH transcription factor 6)
Homo sapiens, ChEA3 tissue library, skin

Content: genes co-expressed with the factor in samples of this tissue

Co-expressed genes (300):
CNTNAP4, MERTK, TRBVB, SYNPR, KCNF1, VXN, TRBV27, GPR158, LRTM2, CTAG2, KCNIP1, AC104651.3, ENTHD1, PRUNE2, LYPD1, TBC1D16, LHX3, UNCX, HAGHL, RAP1GAP, KRT20, MTCL3, TMEM74, NHLH1, OCA2,
POU4F3, USH1C, GPAT4, NSG2, NEUROD6, FAM53B, C2orf72, CTD-2012B7.1, ATOH1, HMG20B, CDK2, PSD, SCGN, USH2A, RPP25, INSM1, RAB32, ITPKB, TMEM132E, MFSD12, MAD1L1, CLEC12B, GPR143, ENTPD8, PNMA6A,
HPCA, MTMR9LP, HEPACAM2, SLC1A4, PDLIM3, KCNAB2, CRYBA2, RRAGD, CLCN7, CABLES1, RP11-93O17.1, GPR6, SEMA4C, GM2AP1, CNR1, RCC2P3, ASAH1, ADAM11, IL17D, REXO1L8P, AKAIN1, INSC, MLANA, SLC37A1, TSPAN11,
FOXD3, RP5-875O13.7, SEZ6L, CRACD, AF228730.13, NPM2, GPRIN1, TTYH2, SLC6A3, AMDHD2, GJA3, UBE2MP1, TRIB2, CIMIP2C, IGLCOR22-2, MACROD1, TMCC2, XKR7, PZP, PPP1R37, TBC1D7, TNFRSF14, CTD-3187F8.12, MCF2, RP4-669B10.6,
TPCN2, CPLX2, ST3GAL4, RCC2P5, CD5L, RENBP, TP73, PHACTR1, GPR149, GRAMD4P1, CYGB, RP11-478B11.2, TRIM63, RP11-49P4.7, VN1R34P, FZD3, RXFP3, WDR81, A2M, DUSP5P2, TMEM198, SYN2, SLC18B1, CAPN3, MLPH,
MLEC, CHRNB2, TEKTIP1, NEFL, GEMIN8P3, MTATP6P20, RP11-272P10.3, TRBV25OR9-2, CBFA2T3, ACADS, APOLD1, SPIC, TLX3, LZTS1, RPL5P16, IQSEC3, ESRRG, PPP3R2, DIPK1C, MMP17, FBLL1, TRBV24OR9-2, TYRP1, MYO10, GFI1,
NEFM, MICAL1, KRTAP10-13P, AMER2, QPRT, IRF4, PCP4, PEPD, RP11-20I6.1, TTYH3, PLP1, KBTBD11, CYP27A1, MCF2L, LRRC45, MYO15A, SLC45A2, NRXN1, OVOS2P, NCS1, OLFM1, MGAT5B, SCARB1, PIR, ABR,
KCNH7, ATP2B3, GREB1, CFAP61, ITPK1, AIF1L, NKX2-2, TSNAX-DISC1, CICP5, CREM, TRPV2, SOX10, CNTN2, TYR, ZFYVE27, KERA, KCNC1, DIPK1B, SLC12A7, AKT1, RP11-667M19.5, ARPC1B, MSC, SYT13, KCNH6,
RNF144A, H2AC25, FBXW5, DIRAS1, CCER2, USP9YP1, GMPR, CTNNB1, C10orf90, NRTN, DNTT, DPP10, HSDL1, DPP7, SHC4, CERS1, C19orf12, ABCB5, RP11-726G1.1, OR7E101P, FES, NPHP4, ZFYVE16, WHRN, KCNH2,
DACH1, GABRD, SLC16A6, CDK5R2, SLIT1, IGSF8, MAP3K11, ANKRD9, FOXN4, KIAA0930, RABL6, PEBP1, SLC6A8, DUSP4, TP53I13, HACL2, MLNR, SRRM3, RP11-147B8.1, CCDC154, GRIN3A, RP1-34B20.21, RAB27A, MITF, FAM222A,
ZNF428, H2AC11, SPRING1, KAAG1, CYSLTR2, DISP3, CDH19, TAF6L, ZNF749, MBP, PRXL2B, CRYL1, PITPNM2, VAT1, HSF4, SLC4A2, SPPL2B, MTMR8, AP1S2, RPL7A, ADCY1, SGSM3, SORT1, MADCAM1, LGI3,
ATP1A1, H3C2, TAMALIN, IGSF21, MARCKSL1, ATP10A, CYB561A3, BMF, STXBP1, H1-9P, RADIL, NECAB2, RBFOX1, PMEL, GUSBP8, PNMA6B, GPD2, GCNT1P2, MTND3P10, KLHL14, BCL2A1, LACTBL1, GYPC, PANK4, LGALS3
